Organism: Homo sapiens
Source: Probes & Drugs

Targets (8):
- HPGD (15-hydroxyprostaglandin dehydrogenase): biochemical pActivity 5.05
- ALOX15 (arachidonate 15-lipoxygenase): biochemical pActivity 4.8
- CYP3A4 (cytochrome P450 family 3 subfamily A member 4): biochemical pActivity 5.7
- MEN1 (menin 1): biochemical pActivity 4.65
- ALOX12 (arachidonate 12-lipoxygenase, 12S type): biochemical pActivity 6.55
- KMT2A (lysine methyltransferase 2A): biochemical pActivity 4.65
- MAPT (microtubule associated protein tau): biochemical pActivity 6.2
- ALDH1A1 (aldehyde dehydrogenase 1 family member A1): biochemical pActivity 5.1

Compound: PD118978
